response to hydroxyisoflavone
Homo sapiens, miEAA, miRPathDB GO Biological process mature

microRNAs (1):
- hsa-miR-146a-5p
